# nuclear periphery

Organism: Arabidopsis thaliana
Source: Gene Ontology annotations
Aspect: cellular component
Evidence codes: IBA biological aspect of ancestor; IDA direct assay

The portion of the nuclear lumen proximal to the inner nuclear membrane.

Genes annotated directly (9):
- APC4 (Transducin/WD40 repeat-like superfamily protein): is active in, IBA
- AT5G46560 (Man1-Src1p-carboxy-terminal domain protein): is active in, IBA | located in, IDA PMID:34822788
- CAX11 (cation exchanger 11): located in, IDA PMID:21945443
- EMB2766 (structural constituent of nuclear pore): located in, IDA PMID:26728150
- LINC1 (little nuclei1): located in, IDA PMID:17873096; IDA PMID:23396599; IDA PMID:24667841
- LINC2 (nuclear matrix constituent protein-like protein): located in, IDA PMID:17873096
- LINC4 (branched-chain amino acid aminotransferase 5 / branched-chain amino acid transaminase 5 (BCAT5);little nuclei4): located in, IDA PMID:23396599
- NUP1 (nuclear pore complex protein): located in, IDA PMID:19843313
- SAC3B (SAC3/GANP/Nin1/mts3/eIF-3 p25 family): located in, IDA PMID:19843313

Further genes annotated to more specific terms (1):
- LINC3 (little nuclei3)

Identifier: GO:0034399
Parent terms: is a cellular anatomical structure; part of nuclear lumen
Child terms with annotated genes: nuclear lamina (4)
